GATA3 (GATA binding protein 3)
Homo sapiens, ChEA3 tissue library, retina

Content: genes co-expressed with the factor in samples of this tissue

Co-expressed genes (300):
GZMA, RSPO3, RP11-5P22.1, SH2D1B, TSLP, IGFBP1, SHISA2, MAST4, PLXNA4, SMIM3, IFNA1, TRDC, RP11-864G5.1, WHR1B, ITGA2, CST1, PCNPP3, GDF3, RP11-502M1.1, NKX3-2, CMKLR1, AKR1C8, TCN1, PCDHB8, GLRXP3,
DNMBP, CDC42EP3, ARHGDIB, NRGN, SH2B3, HMGA1P5, NRP1, RP11-373E16.1, FXYD5, BGLAP, ETV1, PCDHGA11, PHLDA1, RP11-330L19.1, MAGEC3, SNED1, TNS2, RASSF9, RAB27B, IFNWP19, CASP1, RIN1, PTBP1P, COL13A1, ISM1,
UBA7, HNRNPMP2, PTPN22, RP13-128O4.3, INHBA, SNRPEP10, CSF1, RPS26P6, AC008155.2, GLT8D2, ELK3, DHH, PML, SNRPEP4, H2AB2, RP11-100G15.7, IGKV1OR-2, RAPGEF6, TMEM171, CYTIP, HTATSF1P2, VEGFC, AKR1C3, FOXD1, SH3RF3,
GPAM, SLC20A1, FTH1P15, IFNA8, SUMO2P17, PCDHGC3, CELA1, KCTD10, CT476828.11, CT476828.22, IKBKE, ABLIM3, TMEM233, IFIT3, TNFRSF1A, CAMK1G, ALX1, ADGRL4, IGFBP6, ERAP1, CDH13, HEXIM1, RUNX2, AGGF1P4, FAM167A,
RPS7P13, CLMP, RARG, VIM, FMNL1, RP11-402J7.2, SIX1, AL022237.3, YAP1P1, LPCAT2, HOXD12, UQCRHP3, RP3-511B24.5, RARRES2P4, NMI, LXN, AF146191.1, SFRP1, CD58, FST, SYNJ2, GLTP, NR2F1, PLAAT4, POGLUT3,
FAM89B, AGTR1, TM4SF18, KIF20A, RAD21L1, CD44, MMP2, STC2, AC234582.2, WWC3, NT5E, MT1E, CTD-2509G16.3, SRPX, CTB-60B18.22, GBP3, RP11-302B13.5, IFNE, IL1B, NHERF2, CTD-2272G21.2, PRR16, SPOCK1, RP11-443P15.2, ANTXR2,
DRAP1, CCNJL, SLC25A3, PCDHGC5, RP11-115D7.3, CAST, ALG1L6P, AKR1B1P7, ZDHHC20P4, RPL31P41, TWIST2, RP11-686D22.3, STAT6, C1GALT1P2, FOXM1, TICAM2, RAB13, NQO1, PLAC1, PPFIBP1, ZCCHC24, FOSL1, MT2A, AHRR, CCDC192,
SHLD2P3, CFL1, STEAP1, H4C12, XKR3, CCR7, CFAP45, WNT10B, IFI16, PRSS23, EDIL3, LHFPL1, DCBLD1, RP11-274M17.2, TGM2, RP13-672B3.2, RP11-8H2.1, MAMSTR, EMP3, TLR4, RANBP3L, RPL37P1, SSMEM1, ANXA2, MRC2,
EVI2A, ANO10, CTD-2616J11.11, UBLCP1, GLIS1, MAGEC2, BMAL2, DAMA-236L13.20, GIP, VAMP5, CHST11, RP11-395C3.1, RP11-1046B16.1, UCN2, PIP4K2A, LGALS1, ARAP3, PKM, PRSS2, MGAT5B, SLC26A4, IFNA13, TMEM263, RP11-761N21.2, RPS26P31,
ARHGAP18, IFI44, HRH1, RP4-583P15.14, SERINC2, RP11-425L10.1, GPSM3, TM4SF1, AKR1B10, S100A10, ARL4C, STAT2, SPATS2, TULP3, RPL31P2, RP11-435F17.3, AC006483.5, CCDC85B, UNC93B8, ENSAP2, RP1-288M22.1, PCED1B, CGB8, DCBLD2, DENND10P1,
GCNT1, DUX4L51, ISCA1P1, C11orf68, RAB44, TMEM71, GLIPR1, FHL3, MSRB3, GNAI2, BTN3A2, ZDHHC20P1, BAG3, SLC22A4, ADAMTSL1, GALNT7, PTGES3P1, PRELID3BP5, SPCS2P1, IFITM4P, SYCE2, CMTM6, ANXA1, PLBD2, PSMB10,
NMT2, SH3BGRL3, HMGA1, AC098614.2, FMNL3, ATP5F1AP4, MGST1, STK17A, PCDHGA1, S100A3, PPP1R18, GFI1, PLSCR1, HPCAL1, RP11-989E6.13, RP1-15D7.1, SPRED3, FAH, RP5-1158E12.2, NIBAN2, UACA, PXN, IRF2BPL, TXNRD1, CDRT15
